Organism: Mus musculus
Source: Enrichr library ENCODE TF ChIP-seq 2015 (part 1 of 2)
Set type: target genes near binding peaks of a transcription factor in ChIP experiments
Resource: http://genome.ucsc.edu/ENCODE/downloads.html

Genes (3623):
1110002L01Rik, 1500009L16Rik, 1600012H06Rik, 1600029O15Rik, 1700001G11Rik, 1700007L15Rik, 1700012I11Rik, 1700013G24Rik, 1700016H13Rik, 1700020N18Rik, 1700028E10Rik, 1700028I16Rik, 1700034H15Rik, 1700056E22Rik, 1700065D16Rik, 1700065J18Rik, 1700081H04Rik, 1700084E18Rik, 1700096K18Rik, 1700110C19Rik, 1700113A16Rik, 1700125G02Rik, 1700125G22Rik, 1810008I18Rik, 1810014B01Rik,
1810021B22Rik, 1810044D09Rik, 1810055G02Rik, 2210408F21Rik, 2210409D07Rik, 2300009A05Rik, 2310010J17Rik, 2310011J03Rik, 2310020H05Rik, 2310022A10Rik, 2310034G01Rik, 2310043L19Rik, 2310057M21Rik, 2310069G16Rik, 2410006H16Rik, 2510009E07Rik, 2610005L07Rik, 2610206C17Rik, 2810021J22Rik, 2810433D01Rik, 2900005J15Rik, 2900026A02Rik, 2900057B20Rik, 3110001I22RIK, 3110021A11Rik,
3110040N11Rik, 4632428C04Rik, 4921504E06Rik, 4921525O09Rik, 4921531C22Rik, 4921536K21Rik, 4930404I05Rik, 4930405A21Rik, 4930413G21Rik, 4930417O22Rik, 4930425O10Rik, 4930429F11Rik, 4930430F21Rik, 4930447K03Rik, 4930455D15Rik, 4930455H04Rik, 4930471M09Rik, 4930509E16Rik, 4930545H06Rik, 4930578M01Rik, 4930579G24Rik, 4930599N23Rik, 4932412D23Rik, 4933407G14Rik, 4933412O06Rik,
4933421O10Rik, 4933433G15Rik, 5031425E22Rik, 5031434O11Rik, 5031439G07Rik, 5430440P10Rik, 5730455P16Rik, 5830454E08Rik, 6430584L05Rik, 6430706D22Rik, 8030423F21Rik, 8030423J24Rik, 8430423G03Rik, 8430429K09Rik, 9030404E10Rik, 9030612E09Rik, 9330159F19Rik, 9430014N10Rik, 9430038I01Rik, A430033K04Rik, A430090L17Rik, A730017L22Rik, A730056A06Rik, A830052D11Rik, A930001C03Rik,
A930003A15Rik, A930018P22Rik, AA543186, Aacs, Aagab, Aamdc, Aasdh, Abca8b, Abcb10, Abcb4, Abcc1, Abcc10, Abcc9, Abce1, Abcf1, Abcf2, Abcg2, Abhd10, Abhd15, Abhd17b, Abhd2, Abhd6, Abhd8, Ablim2, Abraxas1,
Acad12, Acadsb, Acadvl, Acap2, Acbd3, Ache, Ackr3, Acly, Acot12, Acot2, Acot7, Acp2, Acsf3, Acsl1, Acsl4, Acss3, Acta1, Acta2, Actb, Actc1dt, Actn3, Actn4, Actr3, Actrt3, Acvr2a,
Acyp2, Adam15, Adam2, Adam32, Adamts2, Adamts1, Adamtsl2, Adamtsl5, Adap1, Adcy8, Adcy9, Adgre5, Adgrg2, Adgrl1, Adh5, Adipor1, Ado, Adora2b, Adpgk, Adprh, Adprhl1, Adprm, Adra2b, Adrb2, Adrm1,
Adsl, Adss1, Afap1l1, Aff1, Aff4, Afg1l, Afg2a, Afg3l1, Aftph, Agap1, Agbl3, Agfg1, Agfg2, Agk, Ago3, Agpat2, Agtrap, Ahcyl1, Ahdc1, Ahi1, Ahsa2, AI413582, AI462493, AI467606, AI597479,
Aif1l, Aimp2, Aip, Ajuba, AK129341, Ak3, Akain1, Akap1, Akap10, Akap11, Akap13, Akap5, Akap8l, Akap9, Akip1, Aknad1, Akr1b1, Akr1b7, Akr7a5, Akt1, Akt2, Alas1, Alcam, Aldh1a3, Aldh3a2,
Aldh4a1, Aldoa, Alg1, Alg12, Alg3, Alg6, Alkbh2, Alkbh3, Alkbh7, Alms1, Alpk3, Amacr, Amdhd1, Amdhd2, Amotl2, Ampd2, Anapc10, Anapc2, Anapc4, Angptl2, Angptl4, Ank, Ankdd1b, Ankef1, Ankhd1,
Ankib1, Ankrd1, Ankrd11, Ankrd13c, Ankrd13d, Ankrd2, Ankrd40, Ankrd44, Ankrd46, Ankrd50, Ankrd52, Ankrd6, Anks3, Ano10, Antxr2, Anxa6, Anxa9, Ap1ar, Ap1g1, Ap2b1, Ap2m1, Ap3s2, Ap4b1, Ap4s1, Ap5b1,
Ap5z1, Apc, Apex1, Apmap, Apobec2, Apoc2, Appl1, Appl2, Arb2a, Areg, Arf1, Arf2, Arf3, Arf4, Arfgap1, Arfgap2, Arfgef2, Por, Arhgap10, Arhgap23, Arhgap24, Arhgap28, Arhgap35, Arhgap39, Arhgap42,
Arhgap44, Arhgef10, Arhgef10l, Arhgef37, Arhgef39, Arid3a, Arih1, Ark2n, Arl1, Arl6, Arl5a, Arl5b, Arl6ip5, Armc6, Armc9, Armcx1, Armcx4, Armcx6, Arnt, Arpc2, Arrb1, Arrb2, Arsj, Art1, Art5,
Arvcf, Asah1, Asap3, Asb10, Asb16, Asb2, Asb3, Asb5, Asb6, Ascc2, Ascl5, Asic4, Asns, Asrgl1, Ass1, Asxl2, Atad1, Atad2, Atad2b, Atat1, Atcayos, Atf1, Atf7, Atg10, Atg101,
Atg16l2, Atg5, Atg7, Atic, Atm, Atp10d, Atp11a, Atp13a2, Atp13a3, Atp2a1, Atp2b1, Atp2c2, Atp5f1c, Atp5mc2, Atp5me, Atp5mj, Atp6v0a1, Atp6v0b, Atp6v0d1, Atp6v1f, Atp6v1g1, Atp6v1g2, Atp6v1h, Atp7a, Atpaf2,
Atraid, Atrn, Atxn7l1, Atxn7l3b, AU041133, Aup1, Avl9, Avpi1, AW549877, AW554918, Azin1, B230119M05Rik, B230319C09Rik, B3galnt1, B3glct, B4galnt2, B4galt2, B4galt5, B4galt7, B930059L03Rik, Baalc, Bacc1, Bach1, Bag1, Bag2,
Bag5, Bak1, Banf1, Baz2a, Bbln, Bbs12, Bbs5, BC002163, BC003965, BC005537, BC018507, BC020402, BC022687, BC023829, BC026585, BC026590, BC029214, BC055324, BC090627, Bcap29, Bcar1, Bcl2, Bcl2l11, Bcl2l13, Bcl6,
Bcl7a, Bcl7c, Bcr, Becn1, Bend3, Bet1, Bex1, Bin1, Bin2, Birc5, Bkgd, Bloc1s1, Bloc1s5, Bmf, Bmp6, Bmper, Bms1, Bmyc, Bnc2, Bnip3, Bnip3l, Bod1l, Bok, Bola3, Bop1,
Borcs6, Bphl, Bpi, Bpnt1, Bpnt2, Braf, Brap, Brca2, Brd1, Brd2, Brix1, Brms1, Brsk2, Btbd17, Btbd18, Btbd19, Btbd7, Btbd8, Btbd9, Btf3l4, Btg1, Btg2, Bvht, Bzw2, C030006K11Rik,
C130083M11Rik, C1d, C1galt1, C1qbp, C1ql1, C1qtnf3, C2cd5, C530044C16Rik, C9orf72, Ca13, Ca2, Ca5b, Caap1, Cables2, Cacna1b, Cacna1s, Cacna2d1, Cacnb1, Cacng1, Cacul1, Cacybp, Cad, Cadm1, Calcoco1, Calm1,
Calm2, Calml3, Calml4, Calu, Camk1d, Camk2d, Camk2g, Camk2n1, Camkmt, Camsap1, Cand1, Cand2, Capn1, Capn2, Capn7, Capns1, Capza1, Capza2, Carinh, Casd1, Casp2, Casq2, Cast, Castor2, Casz1,
Cav3, Cavin1, Cavin4, Cbarp, Cblb, Cbll1, Cbx4, Cbx6, Cbx7, Cc2d1b, Ccar1, Ccbe1, Ccdc126, Ccdc134, Ccdc137, Ccdc141, Ccdc15, Ccdc191, Ccdc30, Ccdc43, Ccdc57, Ccdc59, Ccdc6, Ccdc62, Ccdc71,
Ccdc87, Ccdc88a, Ccdc88b, Ccdc88c, Ccdc92, Ccdc9b, Ccn2, Ccn4, Ccn5, Ccnb2, Ccnc, Ccnd3, Ccndbp1, Ccng2, Ccnl1, Ccnl2, Ccno, Ccnt1, Ccnt2, Ccnyl1, Ccpg1, Ccs, Ccser2, Cct4, Cct8,
Cd109, Cd164, Cd47, Cd63, Cd68, Cd82, Cd83, Cdc16, Cdc25b, Cdc34, Cdc42bpb, Cdc42ep3, Cdc42se1, Cdca2, Cdca4, Cdca5, Cdh15, Cdip1, Cdk10, Cdk11b, Cdk14, Cdk16, Cdk19, Cdk20, Cdk2ap2,
Cdk4, Cdk5r1, Cdk5r2, Cdk7, Cdkn2aip, Cds1, Cdsn, Cebpd, Celf1, Cemip2, Cenpn, Cenps, Cenpt, Cenpw, Cep120, Cep131, Cep152, Cep350, Cep63, Cep68, Cep70, Cep72, Cep78, Cep83, Cep85l,
Cers5, Cetn4, Cfap184, Cfap20, Cfap96, Cfap97d1, Cggbp1, Cgref1, Cgrrf1, Chac1, Champ1, Chaserr, Chchd1, Chchd3, Chchd4, Chchd7, Chd1, Chd1l, Chd3, Chd4, Chd9, Chfr, Chic2, Chid1, Chkb,
Chlsn, Chmp4b, Chmp6, Chn1, Chordc1, Chrd, Chrna1, Chrnb1, Chrnd, Chrng, Chst10, Chst11, Chsy1, Ciao1, Ciao3, Ciapin1, Cib1, Cidea, Cimap1c, Cip2a, Cirbp, Cisd1, Cisd2, Cited2, Ciz1,
Ckb, Cklf, Ckm, Clasrp, Clcc1, Clcn6, Clcn7, Clcnka, Cldn23, Clec2d, Clgn, Clhc1, Clic1, Clic4, Clic5, Clptm1l, Clta, Cltb, Cltc, Clybl, Cma1, Cmbl, Cmpk1, Cmss1, Cmtm7,
Cmtr2, Cnih3, Cnn2, Cnn3, Cnnm4, Cnot10, Cnot2, Cnot8, Cnr1, Cnst, Cntn2, Cntn5, Coa5, Coa8, Cobl, Cobll1, Cog2, Cog5, Cog6, Col16a1, Col24a1, Col5a1, Commd10, Commd5, Commd7,
Commd9, Comp, Comtd1, Coprs, Cops4, Cops6, Cops8, Copz1, Coq10b, Coq2, Coq8a, Coq9, Coro2b, Coro7, Cox15, Cox16, Cox19, Cox20, Cox4i1, Cox7a1, Cox8b, Coxfa4, Coxfa4l2, Cpa1, Cpap,
Cped1, Cplane1, Cplx3, Cpne2, Cpq, Cpsf2, Cpsf6, Cradd, Crat, Crbn, Creb1, Crebbp, Creld2, Crip2, Crkl, Crnde, Crtc1, Crtc2, Cry2, Cryab, Cryl1, Csdc2, Csde1, Cse1l, Csgalnact2,
Csnk1d, Csnk1g2, Csrnp2, Csrp1, Cstf1, Cstf2, Ctbp1, Ctbs, Ctdp1, Ctf1, Ctnnb1, Ctsb, Ctsd, Ctu2, Ctxn2, Ctxn3, Ctxnd1, Cuedc1, Cul2, Cul5, Cutc, Cwc25, Cxcl12, Cxxc5, Cyb5b,
Cyb5r3, Cygb, Cyp20a1, Cyp46a1, Cyren, Cyth1, Czib, D030056L22Rik, D130043K22Rik, D16Ertd472e, D17H6S53E, D330023K18Rik, D330050I16Rik, D430020J02Rik, D930007P13Rik, D930048N14Rik, Daam2, Dag1, Daxx, Dbi, Dbil5, Dbn1, Dbndd2, Dcaf1, Dcaf13,
Dcaf5, Dcaf8, Dcakd, Dcbld2, Dcdc2c, Dchs1, Dclre1b, Dclre1c, Dcp1a, Dcps, Dctn1, Ddb1, Ddhd1, Ddhd2, Ddi2, Ddit4l, Ddn, Ddr1, Ddx18, Ddx20, Ddx21, Ddx23, Ddx27, Ddx31, Ddx39b,
Ddx3x, Ddx50, Ddx51, Ddx54, Ddx55, Ddx56, Deaf1, Dedd, Dedd2, Degs1, Dele1, Dennd10, Dennd11, Dennd1b, Dennd2a, Dennd2b, Dennd5a, Dennd5b, Dennd6a, Dennd6b, Depp1, Derl1, Des, Desi1, Det1,
Dexi, Dffb, Dgat1, Dgkd, Dgkh, Dhrs11, Dhrs13, Dhrs3, Dhrs7, Dhx16, Dhx30, Dhx33, Dhx34, Dhx40, Dhx8, Diablo, Dicer1, Dimt1, Dis3l2, Disp2, Dleu7, Dll1, Dlst, Dmpk, Dmrt3,
Dmtf1, Dmwd, Dnaaf1, Dnaaf11, Dnaaf8, Dnaaf9, Dnai1, Dnaja2, Dnajb12, Dnajb4, Dnajb5, Dnajb6, Dnajb9, Dnajc1, Dnajc13, Dnajc14, Dnajc15, Dnajc25, Dnajc7, Dnm3, Dnmbp, Dnttip2, Dock3, Dock8, Dohh,
Dok7, Dolk, Donson, Dop1a, Dop1b, Dph1, Dph6, Dph7, Dpp3, Dpp9, Dpy19l1, Draxin, Drg2, Dscam, Dsn1, Dstn, Dtd2, Dtna, Dtwd1, Dtymk, Dus1l, Dus4l, Dusp1, DUSP13, Dusp22,
Dusp23, Dusp3, Dusp5, Dvl1, Dvl2, Dvl3, Dync1li1, Dync2i2, Dyrk2, Dyrk3, Dzip3, E030011O05Rik, E130317F20Rik, E230016K23Rik, E2f4, E2f8, E4f1, Eaf1, Eapp, Ece2, Ect2l, Eda2r, Edc4, Edf1, Eea1,
Eef1a1, Eef1d, Eef2, Eef2kmt, Eepd1, Efcc1, Efemp2, Efhd2, Efnb2, Egln1, Egln3, Ehbp1l1, Ehd1, Ehd2, Ehd3, Ehmt1, Ehmt2, Eid1, Eid2, Eif1a, Eif1ad, Eif2ak4, Eif2b1, Eif2b3, Eif2b5,
Eif2d, Eif3b, Eif3e, Eif3g, Eif3h, Eif3l, Eif4a2, Eif4a3, Eif4e2, Eif4ebp1, Eif4g1, Eif4g2, Eif4h, Eif5b, Eipr1, Elac2, Elavl1, Elf1, Eloa, Elovl4, Elovl7, Elp1, Eml1, Eml6, Emp2,
Enc1, Engase, Enho, Eno3, Enpp4, Enpp5, Entr1, Entrep3, Eny2, Hlf, Epb41l3, Epcip, Epg5, Epha10, Ephb3, Epn1, Epor, Eprs1, Eps15l1, Erbin, Ercc6l2, Erfe, Ergic3, Eri3, Erich6,
Erlin2, Erln, Ern1, Ero1a, Erp29, Erp44, Errfi1, Espl1, Espn, Esrra, Esyt1, Esyt2, Etfb, Etfbkmt, Etfrf1, Etnk1, Ets1, Eva1c, Ewsr1, Exo5, Exoc2, Exoc3l, Exoc4, Exoc6b, Exosc1,
Exosc7, Exosc8, Exosc9, Ext1, Eya3, Ezh2, Ezr, F2, F2r, F5, F730043M19Rik, F830045P16Rik, Fa2h, Fadd, Faf1, Fahd1, Fahd2a, Faim, Fam110a, Fam110b, Fam117b, Fam131c, Fam13c, Fam162a, Fam163a,
Fam163b, Fam168b, Fam171a2, Fam171b, Fam174a, Fam178b, Fam187b, Fam219b, Fam220a, Fam228a, Fam234b, Fam53a, Fam76a, Fam98a, Farp2, Farsa, Fau, Fbh1, Fbln1, Fbrsl1, Fbxl18, Fbxl20, Fbxl22, Fbxl7, Fbxl8,
Fbxo10, Fbxo17, Fbxo22, Fbxo25, Fbxo31, Fbxo33, Fbxw17, Fbxw4, Fcho2, Fdft1, Fem1b, Fez2, Ffar4, Fgd6, Fgf11, Fgf21, Fgf5, Fgfr3, Fgfr4, Fggy, Fhdc1, Fhip1b, Fhip2a, Fhl1, Fhl2,
Fignl1, Filip1, Fip1l1, Fitm1, Fkbp1a, Fkbp2, Fkbp3, Fkbp5, Fkbpl, Flii, Flot1, Flt3l, Flywch1, Fmn1, Fmnl3, Fn3k, Fn3krp, Fndc3b, Fndc5, Fos, Fosl1, Foxf2, Foxk1, Foxn2, Foxp4,
Foxred2, Foxs1, Fpgs, Fra10ac1, Frmd6, Frs2, Frs3, Frzb, Fsaf1, Fsd1, Fst, Ftx, Fundc2, Fuom, Fus, Fut1, Fxn, Fxr2, Fzd3, Fzd7, Fzd9, G0s2, G2e3, G3bp1, Gaa,
Gabpb1, Gabpb2, Gadd45a, Gadd45g, Gak, Gal, Galk1, Galnt2, Galnt6, Galnt9, Gamt, Gan, Gar1, Garin2, Gars1, Gas2l1, Gata2, Gata3, Gata3os, Gatc, Gatd3a, Gatm, Gbe1, Gclc, Gcn1,
Gcsh, Gdf10, Gdpd1, Gdpd5, Gem, Gemin4, Gemin5, Gemin7, Get1, Gfod2, Gfra1, Gfra3, Gga3, Ggact, Ggct, Ggcx, Ggt7, Ghitm, Ghr, Gid4, Gins3, Git2, Gja4, Gjd4, Gk5,
Gkap1, Gle1, Glipr2, Glis2, Glp1r, Glrb, Glrx3, Gls, Glt28d2, Glt8d2, Gltp, Glul, Glyr1, Gm10007, Gm10390, Gm10494, Gm10510, Gm10516, Gm10548, Gm10549, Gm10941, Gm12669, Gm13031, Gm14092, Gm14137,
Gm14379, Gm14635, Gm15941, Gm16023, Gm17455, Gm17769, Gm19303, Gm19510, Gm20324, Gm20554, Gm2093, Gm2a, Gm3336, Gm4262, Gm4532, Gm4890, Gm5105, Gm5129, Gm527, Gm5464, Gm5547, Gm5617, Gm6524, Gm6644, Gm6994,
Gm8883, Gm973, Gm9767, Gmcl1, Gmeb2, Gmppb, Gmpr, Gna11, Gnai1, Gnaz, Gnb1, Gnb2, Gne, Gng12, Gnl3, Gnmt, Gnpat, Gnpda1, Gnpnat1, Golga4, Golga7, Gopc, Gorasp1, Got1, Gpaa1,
Gpam, Gpatch11, Gpatch2l, Gpatch8, Gpcpd1, Gpd1, Gphn, Gpi1, Gpn3, Gpr107, Gpr132, Gpr146, Gpr155, Gpr156, Gpr157, Gpr180, Gpr20, Gpr37, Gpr68, Gprasp3, Gprc5b, Gprin3, Gpt2, Gramd1a, Grb2,
Grhl3, Grk4, Grsf1, Gsap, Gsdmd, Gsn, Gspt2, Gss, Gstcd, Gstm5, Gstp1, Gstp2, Gstz1, Gtf2b, Gtf2h3, Gtf2h5, Gtf3c3, Gtf3c4, Gtpbp10, Gtpbp2, Gtpbp4, Gtpbp6, Guf1, Gusb, Gxylt1,
Gys1, H13, H1f4, H2ax, H6pd, Habp2, Hacd3, Hapln4, Harbi1, Has2, Haspin, Haus2, Haus4, Haus8, Hcn3, Hcn4, Hdac11, Hddc3, Hdgf, Hdhd2, Hdhd3, Hdhd5, Heca, Hectd1, Hectd3,
Hecw2, Helq, Herc2, Herpud1, Herpud2, Hes6, Hexd, Hgfac, Hibadh, Hid1, Hif1a, Hilpda, Hint3, Hipk3, Hjv, Hk1os, Hk2, Hmbox1, Hmga2, Hmgn1, Hmgn2, Hmgxb4, Hmox1, Hnrnpdl, Hnrnph3,
Hook3, Hormad1, Hoxa11os, Hoxa3, Hps1, Hps3, Hps5, Hrc, Hs1bp3, Hs3st3a1, Hs3st3b1, Hsd17b10, Hsdl1, Hsf1, Hsp90ab1, Hspa13, Hspa5, Hspa8, Hspa9, Hspb2, Hspb3, Hspb8, Hspd1, Hspg2, Htr2b,
Htra1, Htra2, Htt, Hus1, Hycc2, Hyou1, Dap, Iars1, Iba57, Idh3a, Ier3, Iffo1, Ifi202b, Ifi27, Ifi30, Ifrd1, Ift172, Ift20, Ift22, Ift38, Ift46, Ift54, Igf1r, Igf2bp2, Igfbp7,
Igfn1, Igsf11, Igsf3, Igtp, Il21r, Il4i1b, Il4ra, Il6ra, Il6st, Ilk, Ilkap, Immp2l, Inf2, Ing3, Ing5, Inha, Inip, Ino80d, Inpp5e, Insig1, Insl6, Ints10, Ints14, Ints7, Ints9,
Ip6k2, Ip6k3, Ipo9, Ipp, Ippk, Iqcc, Iqch, Iqgap3, Irak2, Irak3, Irf2bp1, Irf2bp2, Irx5, Iscu, Isg20l2, Isl1, Ist1, Isy1, Itfg1, Itga4, Itga6, Itga7, Itgb1, Itgb6, Itprid2,
Itsn1, Itsn2, Ivns1abp, Izumo4, Jag2, Jak2, Jam2, Jcad, Jmjd4, Jmy, Jpt2, Jrk, Jsrp1, Junb, Kank4, Kansl1l, Kansl3, Kat14, Kat6a, Kat8, Katnip, Kbtbd3, Kbtbd6, Kbtbd7, Kcnq1ot1,
Kctd16, Kctd18, Kctd7, Kctd9, Kdelr2, Kdelr3, Kdm1a, Kdm3b, Kdm5b, Kdm7a, Kdsr, Keap1, Khdc4, Khdrbs3, Kif16b, Kif19a, Kif1a, Kif1b, Kif3b, Kif3c, Kif5b, Kifc1, Kifc5b, Kiss1r, Sco1,
Kiz, Klf10, Klf2, Klf3, Klf5, Klhdc4, Klhdc8a, Klhl14, Klhl17, Klhl18, Klhl2, Klhl21, Klhl25, Klhl31, Klhl40, Klhl41, Klhl8, Klk11, Mafa, Kmt2a, Kpna1, Kpna4, Kpnb1, Kremen2, Krt80,
Krtap1-5, Krtap10-34, Krtcap2, Ksr2, Ky, Kyat3, L2hgdh, L3mbtl1, L3mbtl4, Lacc1, Lactb2, Lama2, Lama5, Lamb3, Lamc1, Lamtor1, Lamtor2, Lancl1, Laptm4b, Larp1b, Larp6, Lars2, Lasp1, Lats1, Lats2,
Layn, Lbr, Lca5l, Ldaf1, Ldb3, Ldha, Ldlrad4, Lemd2, Leng8, Lepr, Letm2, Letmd1, Lfng, Lgals1, Lgals12, Lgals3, Lgals4, Lhcgr, LHFP, Lhfpl3, Lig4, Lima1, Limk2, Lims2, Tgs1,
Lingo2, Litaf, Lix1l, Lmbrd1, Lmbrd2, Lmcd1, Lmf1, Lmln, Lmna, Lmo4, Lmod1, Lmod2, Lnpep, Lnx2, Lonp1, Loxl4, Lpar1, Lpcat3, Lpin1, Lpin3, Lratd1, Lrba, Lrch1, Lrfn1, Lrig1,
Lrig2, Lrig3, Lrp10, Lrp11, Lrp12, Lrp6, Lrrc14, Lrrc17, Lrrc27, Lrrc30, Lrrc47, Lrrc59, Lrrc74b, Lrrc8a, Lrrc8c, Lrrk1, Lrrk2, Lrrn1, Lrtm2, Lrwd1, Lsm14a, Lsm14b, Lsm2, Lsm4, Lsmem1,
Lsp1, Lss, Ltv1, Luc7l2, Lurap1l, Lyar, Lynx1, Lypd6, Lypla1, Lyrm2, Lyrm9, Lysmd3, Lzts3, Macf1, Macrod1, Macroh2a1, Madd, Maged1, Magi1, Magi3, Mal2, Malat1, Mamdc2, Maml3, Man2a1,
Man2a2, Man2b2, Manba, Manea, Manf, Map2k2, Map2k3, Map2k4, Map2k5, Map3k2, Map3k4, Map3k7cl, Map4, Map4k4, Mapk7, Mapk8, Mapre1, Mapre2, Mapre3, Mapt, Marchf11, Marchf2, Marchf3, Marchf8, Mars1,
Mastl, Matcap1, Matcap2, Mavs, Max, Pcm1, Mbd2, Mbd3, Mboat2, Mbtps1, Mcc, Mccc2, Mcee, Mcmbp, Mcoln1, Mcph1, Mcrs1, Mdc1, Mdh1, Mdm2, Mdp1, Me2, Me3, Meaf6, Mecp2

Gene set: MYOG myocyte mm9
